PMC4322992-oncotarget-05-12111-s002.xlsx-A DOXO UP-DOXO
Homo sapiens, Enrichr library Rummagene signatures

Study: PMC4322992
Set type: gene sets mined from supplementary tables of open-access papers
Resource: https://rummagene.com/

Labelled up (151):
ACTA1, ACTA2, AHNAK2, AMIGO3, ANK1, ARC, ARG2, ATF3, AUTS2, BTG2, C8G, CABYR, CCDC3, CCM2L, CCN2, CDC42EP3, CDKN1A, CFAP184, CSRNP2, CTSL, CTSV, CXCR4, DDIT4L, DHDH, DIO3,
DPYSL4, DRC10, DUSP5, E2F7, EFCAB10, EGLN3, EGR2, ELL2, EOMES, EPHX1, ERICH5, ERO1B, FAM209A, FAM209B, FAM222A, FAM90A1, FAM90A10, FAM90A12, FAM90A13, FAM90A14, FAM90A15, FAM90A16, FAM90A17, FAM90A18, FAM90A19,
FAM90A20, FAM90A22, FAM90A23, FAM90A24, FAM90A26, FAM90A27P, FAM90A2P, FAM90A5, FAM90A7, FAM90A8, FAM90A9, FAS, FDXR, FES, FOS, FOSL1, FOXC1, FSCN1, FZD8, FZD9, GADD45A, GADD45B, GARIN1B, GLS, GLS2,
GPR87, GRIN2C, HBEGF, HES2, HOXD1, HOXD8, IKBIP, IL17RB, INPP1, INPP5D, INSM2, INSYN2A, JAG1, KBTBD8, KCTD1, KCTD13, KLHL15, LACC1, LAMP3, LAT2, LIF, LRRC17, MAFB, MGARP, MIA,
MRAS, MSX1, NANOS1, NOTCH1, NPPC, NPTX1, NTN1, NTN4, NXF1, PDE2A, PLK3, PMAIP1, PPP1R14C, PRICKLE2, PTPRH, RASL11A, RBPMS2, RCBTB2, RGCC, RGMA, RGS2, RGS20, RNF122, RTL5, SERPINB9,
SERPINC1, SESN2, SGK1, SIRPA, SLC5A3, SLC6A8, SMPD3, SMTNL2, SNAI1, SOX9, SPATA18, STOM, SYNM, TAP1, TENT5A, TEX14, TLCD1, TNFRSF10A, TNFRSF10B, TNFRSF10C, TNFRSF10D, ULBP1, ULBP2, ULBP3, UNC5B,
VWCE
